Gene list: EXOC3-AS1
Species: Homo sapiens
Database: Enrichr library lncHUB lncRNA Co-Expression
Set type: genes whose expression correlates most with the named gene across public RNA-seq samples
Resource: https://amp.pharm.mssm.edu/lnchub/

Genes (100):
- NDUFA8 (NADH:ubiquinone oxidoreductase subunit A8)
- ELP6 (elongator acetyltransferase complex subunit 6)
- PRADC1 (protease associated domain containing 1)
- PHPT1 (phosphohistidine phosphatase 1)
- DGCR6L (DiGeorge syndrome critical region gene 6 like)
- NDUFA13 (NADH:ubiquinone oxidoreductase subunit A13)
- MBLAC1 (metallo-beta-lactamase domain containing 1)
- NSMCE1 (NSE1 component of SMC5/6 complex)
- BLOC1S1 (biogenesis of lysosomal organelles complex 1 subunit 1)
- NDUFAF3 (NADH:ubiquinone oxidoreductase complex assembly factor 3)
- RPS19BP1 (ribosomal protein S19 binding protein 1)
- TMEM203 (transmembrane protein 203)
- GNPTG (N-acetylglucosamine-1-phosphate transferase subunit gamma)
- STUB1 (STIP1 homology and U-box containing protein 1)
- FDX2 (ferredoxin 2)
- MRPL28 (mitochondrial ribosomal protein L28)
- TXN2 (thioredoxin 2)
- TMEM42 (transmembrane protein 42)
- OXLD1 (oxidoreductase like domain containing 1)
- CDPF1 (cysteine rich DPF motif domain containing 1)
- JMJD8 (jumonji domain containing 8)
- MRPL40 (mitochondrial ribosomal protein L40)
- UQCC5 (ubiquinol-cytochrome c reductase complex assembly factor 5)
- INO80B-WBP1 (INO80B-WBP1 readthrough (NMD candidate))
- EMC9 (ER membrane protein complex subunit 9)
- ENDOV (endonuclease V)
- XTBD1 (XRN2 binding domain containing 1)
- SMDT1 (single-pass membrane protein with aspartate rich tail 1)
- TEX264 (testis expressed 264, ER-phagy receptor)
- TRAPPC2L (trafficking protein particle complex subunit 2L)
- PNKP (polynucleotide kinase 3'-phosphatase)
- NDUFB10 (NADH:ubiquinone oxidoreductase subunit B10)
- RNASEK (ribonuclease K)
- C11orf71 (chromosome 11 open reading frame 71)
- HDDC3 (HD domain containing 3)
- TCEA2 (transcription elongation factor A2)
- TSR3 (TSR3 ribosome maturation factor)
- DNAJC30 (DnaJ heat shock protein family (Hsp40) member C30)
- FBXL9P (F-box and leucine rich repeat protein 9, pseudogene)
- FAM3A (FAM3 metabolism regulating signaling molecule A)
- UROD (uroporphyrinogen decarboxylase)
- FIS1 (fission, mitochondrial 1)
- MDP1 (magnesium dependent phosphatase 1)
- EDF1 (endothelial differentiation related factor 1)
- NDUFC1 (NADH:ubiquinone oxidoreductase subunit C1)
- BAD (BCL2 associated agonist of cell death)
- TMEM256 (transmembrane protein 256)
- CINP (cyclin dependent kinase 2 interacting protein)
- ZMAT5 (zinc finger matrin-type 5)
- UBXN6 (UBX domain protein 6)
- STOML1 (stomatin like 1)
- MRPL36 (mitochondrial ribosomal protein L36)
- MICOS13 (mitochondrial contact site and cristae organizing system subunit 13)
- NDUFB7 (NADH:ubiquinone oxidoreductase subunit B7)
- RNASEH2C (ribonuclease H2 subunit C)
- GPR137 (G protein-coupled receptor 137)
- NDUFS6 (NADH:ubiquinone oxidoreductase subunit S6)
- CCDC127 (coiled-coil domain containing 127)
- ARIH2OS (ARIH2 opposite strand lncRNA)
- FMC1 (formation of mitochondrial complex V assembly factor 1)
- MRPL41 (mitochondrial ribosomal protein L41)
- C19orf73 (chromosome 19 open reading frame 73)
- LAMTOR4 (late endosomal/lysosomal adaptor, MAPK and MTOR activator 4)
- CCDC142 (coiled-coil domain containing 142)
- CYB5D2 (cytochrome b5 domain containing 2)
- UCK1 (uridine-cytidine kinase 1)
- EIF4EBP3 (eukaryotic translation initiation factor 4E binding protein 3)
- COX14 (cytochrome c oxidase assembly factor COX14)
- TZMP1 (transition zone microprotein 1)
- MMAB (metabolism of cobalamin associated B)
- TMEM208 (transmembrane protein 208)
- SURF1 (SURF1 cytochrome c oxidase assembly factor)
- SNRNP35 (small nuclear ribonucleoprotein U11/U12 subunit 35)
- MRPL54 (mitochondrial ribosomal protein L54)
- FKBP2 (FKBP prolyl isomerase 2)
- NDUFB1 (NADH:ubiquinone oxidoreductase subunit B1)
- SWI5 (SWI5 homologous recombination repair protein)
- PEX39 (peroxisomal biogenesis factor 39)
- B4GALT7 (beta-1,4-galactosyltransferase 7)
- HINT2 (histidine triad nucleotide binding protein 2)
- SLC25A11 (solute carrier family 25 member 11)
- USE1 (unconventional SNARE in the ER 1)
- NDUFA2 (NADH:ubiquinone oxidoreductase subunit A2)
- B3GAT3 (beta-1,3-glucuronyltransferase 3)
- DEXI (Dexi homolog)
- TRPT1 (tRNA phosphotransferase 1)
- ALKBH4 (alkB homolog 4, lysine demethylase)
- FLYWCH2 (FLYWCH family member 2)
- ZNF688 (zinc finger protein 688)
- CUTA (cutA divalent cation tolerance homolog)
- EID2B (EP300 interacting inhibitor of differentiation 2B)
- SDHAF1 (succinate dehydrogenase complex assembly factor 1)
- CHLSN (cholesin)
- MRPL53 (mitochondrial ribosomal protein L53)
- NDUFAF8 (NADH:ubiquinone oxidoreductase complex assembly factor 8)
- CNBD2 (cyclic nucleotide binding domain containing 2)
- COPRS (coordinator of PRMT5 and differentiation stimulator)
- TSR2 (TSR2 ribosome maturation factor)
- UFSP1 (UFM1 specific peptidase 1)
- SCAND1 (SCAN domain containing 1)
